# sperm head plasma membrane

Organism: Homo sapiens
Source: Gene Ontology annotations
Aspect: cellular component
Evidence codes: IBA biological aspect of ancestor; IEA electronic annotation

The plasma membrane that is part of the head section of a sperm cell.

Genes annotated directly (6):
- ADAM30 (ADAM metallopeptidase domain 30): is active in, IBA | located in, IEA
- ADAM20 (ADAM metallopeptidase domain 20): is active in, IBA
- ADAM29 (ADAM metallopeptidase domain 29): is active in, IBA
- RHO (rhodopsin): located in, IEA
- OPN4 (opsin 4): located in, IEA
- ADAM21 (ADAM metallopeptidase domain 21): is active in, IBA

Identifier: GO:1990913
Parent terms: is a plasma membrane region; part of sperm head; part of sperm plasma membrane
